Organism: Mus musculus
Source: UniBind robust binding sites (part 4 of 4)
Method: ChIP-seq peaks with a well-placed motif match, within 1000 bases of a transcription start site; from most of the collection's experiments

Genes with a site, most supported first, continued:
Cox7b, Atp7a, ENSMUSG00000093916, Hmgn5, Chm, Diaph2, Cstf2, Cenpi, Armcx1, Armcx6, Slc25a53, Rnf128, Ripply1, Prps1, Acsl4, Rragb, Sat1, Adgrg2, Siah1b, Pir, Fancb, Mospd2, Gemin8, Tceanc, Msl3,
Gm15261, Asmt, Kdm5d, Eif2s3y

Transcription factor: Xbp1 (X-box binding protein 1)
